Organism: Mus musculus
Source: Alliance of Genome Resources disease annotations
Evidence codes: IEA electronic annotation; TAS traceable author statement

Associated genes (1):
- Park7: implicated, TAS (Park7<tm1Dsp>) PMID:23019375; TAS (Park7<tm1Shn>) PMID:15721235; TAS (Park7<tm1Cai>) PMID:18187333; 1 more | implicated via orthology, IEA based on DJ-1α (Dme), PARK7 (Hsa), dj-1β (Dme)

Disease: Parkinson's disease 7
An early-onset Parkinson's disease that has material basis in homozygous or compound heterozygous mutation in the PARK7 gene on chromosome 1p36.
Identifier: DOID:0060370
Synonyms: autosomal recessive early-onset Parkinson's disease 7; autosomal recessive early-onset Parkinson disease 7; PARK7; PARK7-RELATED DISORDERS; Parkinson disease 7
Parent terms: is a autosomal recessive disease; is a early-onset Parkinson's disease
